Organism: Homo sapiens
Source: DGIdb

Targets (4):
- TARDBP (TAR DNA binding protein): DTC
- GMNN (geminin DNA replication inhibitor): DTC
- EHMT2 (euchromatic histone lysine methyltransferase 2): DTC
- NR1H3 (nuclear receptor subfamily 1 group H member 3): agonist; GuideToPharmacology

Compound: PAXILLINE
